Organism: Homo sapiens
Source: miEAA, GO Annotations indirect mature

microRNAs (79):
hsa-let-7c-5p hsa-miR-100-5p hsa-miR-105-5p hsa-miR-10b-5p hsa-miR-124-3p hsa-miR-125a-3p hsa-miR-125a-5p hsa-miR-125b-5p hsa-miR-126-3p hsa-miR-127-3p hsa-miR-133b hsa-miR-138-5p hsa-miR-143-3p hsa-miR-149-3p hsa-miR-155-5p hsa-miR-184 hsa-miR-185-3p hsa-miR-185-5p hsa-miR-188-5p hsa-miR-192-3p hsa-miR-192-5p hsa-miR-193b-3p hsa-miR-196b-5p hsa-miR-199a-3p hsa-miR-19a-3p
hsa-miR-206 hsa-miR-214-3p hsa-miR-22-3p hsa-miR-26b-5p hsa-miR-27a-5p hsa-miR-302a-3p hsa-miR-302b-3p hsa-miR-302c-3p hsa-miR-302d-3p hsa-miR-30a-3p hsa-miR-3191-5p hsa-miR-320a-3p hsa-miR-320c hsa-miR-326 hsa-miR-330-5p hsa-miR-340-5p hsa-miR-34a-5p hsa-miR-365a-3p hsa-miR-365b-3p hsa-miR-374b-5p hsa-miR-378a-3p hsa-miR-378b hsa-miR-378c hsa-miR-378d hsa-miR-378e
hsa-miR-378f hsa-miR-378h hsa-miR-378i hsa-miR-382-3p hsa-miR-409-3p hsa-miR-422a hsa-miR-451a hsa-miR-4638-3p hsa-miR-4689 hsa-miR-4742-3p hsa-miR-4757-3p hsa-miR-494-3p hsa-miR-495-3p hsa-miR-496 hsa-miR-518c-5p hsa-miR-542-3p hsa-miR-625-3p hsa-miR-637 hsa-miR-6503-3p hsa-miR-654-3p hsa-miR-6764-3p hsa-miR-6817-3p hsa-miR-6824-3p hsa-miR-6866-3p hsa-miR-6873-3p
hsa-miR-708-5p hsa-miR-7110-3p hsa-miR-93-5p hsa-miR-99a-5p

microRNA set: response to insulin-like growth factor stimulus (GO:1990418)
